Cell type: Effector T(Teff) cell, Peritoneal fluid
Species: Homo sapiens
Database: CellMarker 2.0
Cell Ontology: CL:0000911
Papers: Mass cytometry analysis reveals a distinct immune environment in peritoneal fluid in endometriosis: a characterisation study. BMC medicine 2020 (PMID 31907005)
Tissue: Peritoneal fluid
Condition: normal

Marker genes (1):
- CCR7 (C-C motif chemokine receptor 7): experiment (PMID 31907005)
